microRNA set: GCUUAAC
Species: Homo sapiens
Database: miEAA, miRBase Seed family mature

microRNAs (1):
- hsa-miR-4804-3p
